Mitiglinide calcium
Homo sapiens, DSigDB

Evidence: text mining of abstracts

Genes named with it (3):
- INS (insulin): PMID 20467165, 22129626, 23414242, 22994875, 21303332, 24843423
- HBB (hemoglobin subunit beta): PMID 20467165, 24843423, 20025554, 20841518, 24488695, 24249434
- GCG (glucagon): PMID 23414242, 24328511, 24328511, 24249434, 24249434, 21532155
